# Mitochondrial DNA-associated Leigh syndrome ORPHA:255210

Organism: Homo sapiens
Source: Enrichr library Orphanet Augmented 2021
Set type: genes associated with a disease
Resource: http://www.orphadata.org/

Genes (111):
- ANP32B (acidic nuclear phosphoprotein 32 family member B)
- ARF3 (ARF GTPase 3)
- ATF7 (activating transcription factor 7)
- ATN1 (atrophin 1)
- ATP6V0C (ATPase H+ transporting V0 subunit c)
- ATXN2L (ataxin 2 like)
- BICRA (BRD4 interacting chromatin remodeling complex associated protein)
- BRD4 (bromodomain containing 4)
- C22orf46P (chromosome 22 open reading frame 46, pseudogene)
- C6orf136 (chromosome 6 open reading frame 136)
- CALM3 (calmodulin 3)
- CAMTA2 (calmodulin binding transcription activator 2)
- CCNK (cyclin K)
- CHERP (calcium homeostasis endoplasmic reticulum protein)
- CIZ1 (CDKN1A interacting zinc finger protein 1)
- CSNK1D (casein kinase 1 delta)
- CTDNEP1 (CTD nuclear envelope phosphatase 1)
- CYB5R3 (cytochrome b5 reductase 3)
- DLGAP4 (DLG associated protein 4)
- DVL3 (dishevelled segment polarity protein 3)
- DYNLL2 (dynein light chain LC8-type 2)
- DYNLRB1 (dynein light chain roadblock-type 1)
- EIF1 (eukaryotic translation initiation factor 1)
- EIF5B (eukaryotic translation initiation factor 5B)
- ENTREP3 (endosomal transmembrane epsin interactor 3)
- EPN1 (epsin 1)
- FAM222B (family with sequence similarity 222 member B)
- FBRSL1 (fibrosin like 1)
- FOXP4 (forkhead box P4)
- FUS (FUS DNA/RNA binding protein)
- GSK3A (glycogen synthase kinase 3 alpha)
- HNRNPA3 (heterogeneous nuclear ribonucleoprotein A3)
- HNRNPD (heterogeneous nuclear ribonucleoprotein D)
- HNRNPH3 (heterogeneous nuclear ribonucleoprotein H3)
- HNRNPUL2 (heterogeneous nuclear ribonucleoprotein U like 2)
- IKZF4 (IKAROS family zinc finger 4)
- MBD6 (methyl-CpG binding domain protein 6)
- MLXIP (MLX interacting protein)
- MNT (MAX network transcriptional repressor)
- MT-ATP6 (mitochondrially encoded ATP synthase 6)
- MT-ND1 (mitochondrially encoded NADH dehydrogenase 1)
- MT-ND2 (mitochondrially encoded NADH dehydrogenase 2)
- MT-ND3 (mitochondrially encoded NADH dehydrogenase 3)
- MT-ND4 (mitochondrially encoded NADH dehydrogenase 4)
- MT-ND5 (mitochondrially encoded NADH dehydrogenase 5)
- MT-ND6 (mitochondrially encoded NADH dehydrogenase 6)
- MT-TK (mitochondrially encoded tRNA lysine)
- MT-TL1 (mitochondrially encoded tRNA leucine 1 (UUA/G))
- MT-TV (mitochondrially encoded tRNA valine)
- MT-TW (mitochondrially encoded tRNA tryptophan)
- MTATP6P1 (MT-ATP6 pseudogene 1)
- MTCO1P12 (MT-CO1 pseudogene 12)
- MTCO2P12 (MT-CO2 pseudogene 12)
- MTCO3P12 (MT-CO3 pseudogene 12)
- MTND1P23 (MT-ND1 pseudogene 23)
- MTND2P28 (MT-ND2 pseudogene 28)
- MTND4P12 (MT-ND4 pseudogene 12)
- MTND5P11 (MT-ND5 pseudogene 11)
- MTND6P4 (MT-ND6 pseudogene 4)
- MYPOP (Myb related transcription factor, partner of profilin)
- NAA60 (N-alpha-acetyltransferase 60, NatF catalytic subunit)
- NCOA6 (nuclear receptor coactivator 6)
- NFIC (nuclear factor I C)
- PABPN1 (poly(A) binding protein nuclear 1)
- PCBP1 (poly(rC) binding protein 1)
- PCBP2 (poly(rC) binding protein 2)
- PLBD2 (phospholipase B domain containing 2)
- POM121 (POM121 transmembrane nucleoporin)
- POM121C (POM121 transmembrane nucleoporin C)
- PPDPF (pancreatic progenitor cell differentiation and proliferation factor)
- PRAF2 (PRA1 domain family member 2)
- PRKACA (protein kinase cAMP-activated catalytic subunit alpha)
- PTPN23 (protein tyrosine phosphatase non-receptor type 23)
- RAB11B (RAB11B, member RAS oncogene family)
- RAB5B (RAB5B, member RAS oncogene family)
- RAB7A (RAB7A, member RAS oncogene family)
- RERE (arginine-glutamic acid dipeptide repeats)
- RNF208 (ring finger protein 208)
- RNF44 (ring finger protein 44)
- RPL28 (ribosomal protein L28)
- SAMD4B (sterile alpha motif domain containing 4B)
- SCAMP4 (secretory carrier membrane protein 4)
- SF1 (splicing factor 1)
- SLC25A23 (solute carrier family 25 member 23)
- SLC9A1 (solute carrier family 9 member A1)
- SMG7 (SMG7 nonsense mediated mRNA decay factor)
- SP2 (Sp2 transcription factor)
- SRP68 (signal recognition particle 68)
- SRRM1 (serine and arginine repetitive matrix 1)
- SRRM2 (serine/arginine repetitive matrix 2)
- SSBP3 (single stranded DNA binding protein 3)
- STX16 (syntaxin 16)
- SYVN1 (synoviolin 1)
- TAF15 (TATA-box binding protein associated factor 15)
- TARDBP (TAR DNA binding protein)
- TMEM198B (transmembrane protein 198B (pseudogene))
- TP53INP2 (tumor protein p53 inducible nuclear protein 2)
- TPP1 (tripeptidyl peptidase 1)
- TXN2 (thioredoxin 2)
- UBE2V1 (ubiquitin conjugating enzyme E2 V1)
- VAMP2 (vesicle associated membrane protein 2)
- WBP2 (WW domain binding protein 2)
- WIPF2 (WAS/WASL interacting protein family member 2)
- YJEFN3 (YjeF N-terminal domain containing 3)
- ZBED3 (zinc finger BED-type containing 3)
- ZBTB7A (zinc finger and BTB domain containing 7A)
- ZMIZ2 (zinc finger MIZ-type containing 2)
- ZNF385A (zinc finger protein 385A)
- ZNF444 (zinc finger protein 444)
- ZNF580 (zinc finger protein 580)
- ZSWIM9 (zinc finger SWIM-type containing 9)
